microRNA set: FAM227B
Species: Homo sapiens
Database: miEAA, miRTarBase mature

microRNAs (1):
- hsa-miR-335-5p
